GO term: negative regulation of necroptotic process
Species: Bos taurus
Database: Gene Ontology annotations
Description: Any process that decreases the rate, frequency or extent of a necroptotic process, a necrotic cell death process that results from the activation of endogenous cellular processes, such as signaling involving death domain receptors or Toll-like receptors.
Identifier: GO:0060546
Parent terms: is a regulation of necroptotic process; is a negative regulation of programmed necrotic cell death
Regulates: negatively regulates necroptotic process
Aspect: biological process
Evidence codes: IEA electronic annotation; ISS sequence or structural similarity

Genes annotated directly (4):
- ADPRS (ADP-ribosylserine hydrolase): involved in, IEA; ISS
- CASP8 (caspase 8): involved in, IEA
- MUTYH (mutY DNA glycosylase): involved in, IEA
- RIPK1 (receptor interacting serine/threonine kinase 1): involved in, IEA
